Thrombotic Stroke
Homo sapiens, Harmonizome dataset DisGeNET Gene-Disease Associations

Link: https://www.disgenet.org/browser/0/1/0/C0242129
Set type: disease
Association: gene-disease associations curated from genetic association studies
Measurement: genetic association by data aggregation from genome-wide association and other genetic association studies

Genes (9):
AGT, ALOX5AP, ANXA2, CX3CR1, KLKB1, MTHFR, NLRP3, NOTCH3, REN
